Organism: Mus musculus
Source: miEAA, miRTarBase mature

microRNAs (15):
mmu-miR-340-5p, mmu-miR-669b-5p, mmu-miR-425-5p, mmu-miR-291b-5p, mmu-miR-362-5p, mmu-miR-105, mmu-miR-876-5p, mmu-miR-9-5p, mmu-miR-26a-5p, mmu-miR-17-5p, mmu-miR-291a-5p, mmu-miR-5101, mmu-miR-1192, mmu-miR-758-3p, mmu-miR-495-3p

microRNA set: Ptprg
